ZIC2 (Zic family zinc finger 2)
Homo sapiens, ChEA3, ARCHS4 co-expression library

Content: the 300 genes whose expression follows the factor's most closely across public RNA-seq samples

Co-expressed genes (300):
NR6A1, ZIC5, CRIPTO, TERF1, USP44, POLR3G, L1TD1, SALL4, HELLS, ENAH, SINHCAF, SALL2, CXADR, SLC16A1, PHC1, CNMD, LARP7, FZD7, ZIC3, PAICS, VRTN, ANP32E, ZFP42, AASS, SEMA6A,
SNRPN, SKIL, SKIDA1, LDHB, MSH2, BCAT1, DPPA4, TRIM71, CRIPTO3, BEND3, PSIP1, CNTNAP2, NLGN4X, SET, CECR2, DNMT3A, ANKRD18CP, MORF4L1, NASP, TCF7L1, LSM12, SLC7A3, MFAP2, CBX5, IDH1,
NPM1, LIN28A, BAG4, H2AZ1, LRRN1, GULP1, IGF2BP1, HHLA1, BNIP3P17, ELOVL6, NANOG, HESX1, POU5F1B, PSAT1, HNRNPA1, RBPMS2, ZNF286A, JADE1, TRIM59, ABHD12B, VSIG10, AK4, APELA, C13orf42, ZNF738,
SEPHS1, DCP2, PTBP2, VASH2, LIN28B, KNOP1, DNMT3B, MAD2L1, BARD1, UGP2, CSRP2, WNK3, SERINC5, YWHAE, ADD2, CYP2S1, SSB, EIF4E, QSER1, SFRP1, HMGB3, ROR1, SUMO2, HDAC2, IGF2BP3,
HSP90AB1, ACVR2B, PAFAH1B2, G3BP1, NAP1L1, RPL39L, GPC4, SRP9, HMGB1, XRCC5, FGFR1, FAM117B, ADAMTS19, SNRPF, RBBP4, OTX2, SNRPD1, TMTC3, CCNG1, FKBP3, IGDCC4, CD24, JARID2, WDHD1, AGO1,
SUMO1, MYH10, CA14, CACHD1, SEMA3A, NAE1, PRPF40A, ZNF532, GJC1, ZNF121, TLK1, EIF2S3, SHISA2, SLC39A10, ANOS1, IL17RD, PPAT, ZSCAN10, THRAP3, ZNF281, RAN, SOX2, PRDM14, EFNA5, NAA15,
ZIC1, HAUS1, SALL3, TMEM97, GINS1, PSMB5, MIR1915HG, DNA2, BIRC5, MRPL42, KLHL23, MMS22L, SKA3, SRSF3, AUTS2, LOC102724560, TBL1XR1, MAPK1IP1L, FOXD3, RRP15, TCEAL8, LRAT, SRSF6, SMARCC1, BUB1,
BEX3, CDC25C, HNRNPA2B1, PARPBP, TEAD2, RCOR2, RAD51AP1, CKS2, SFRP2, SUPT16H, DHX33, GLI2, FDFT1, SDK2, GLI3, CPSF3, PTPRG, EPHA1, CCDC138, DLGAP5, ADH5, KPNA2, ZNF423, PAWR, PRTG,
PIMREG, MIS18A, USP22, GPR176, ZWILCH, TTK, ZFHX4, UGT3A2, CSE1L, EEF1E1, MTF2, RND2, CCNB1, ADNP, BLM, IPO5, CDC7, GTF2E1, CHD7, AEBP2, CBX2, FANCL, ERVMER34-1, TET1, UBE2V2,
GINS2, CCNB2, MTA3, CDH2, NUP107, BUB1B, HSPD1, VANGL2, EXTL2, TGIF2, NKAIN1, ZNF521, ALDH7A1, CENPU, GGCT, ADGRL2, CENPE, ANXA11, ZNF93, PSMA2, TGFBR1, TUB, HLA-DPB2, NCAPG, MDH1,
DEPDC1B, CHEK1, EXOSC8, FRAS1, PODXL, ZIC4, TSPAN6, PCLAF, HIP1, KIF20B, GABRB3, RAD54B, ILF2, TMSB15A, PPP1CB, HNRNPH1, PRDX3, BPTF, CWC27, FEZF1, PTMA, KIF23, GMNN, DCUN1D4, CCDC160,
ARID2, HSPE1, MT-CO2, CDC123, RPP30, SALL1, MSH6, TMEM167A, CBX1, BRD3, MCM3, FZD3, PLEKHG4B, MBNL1, RFC4, FIGN, CNOT9, DCAF13, PHF21B, N4BP2, VRK1, COL26A1, TCF7L2, ACAT2, CKS1B
